Disease: Bruck Syndrome 2
Species: Homo sapiens
Database: Rat Genome Database disease ontology annotations
Identifier: DOID:9002665
Synonyms: BRKS2; PLOD2-RELATED CONDITION; PLOD2-RELATED DISORDERS
Parent terms: is a Bruck syndrome
Evidence codes: EXP inferred from experiment; IAGP association of genotype and phenotype

Genes annotated directly (1):
- PLOD2 (procollagen-lysine,2-oxoglutarate 5-dioxygenase 2): EXP from CTD; IAGP from ClinVar; IAGP from OMIM; 5 more
